Organism: Drosophila melanogaster
Source: Alliance of Genome Resources curated wild-type expression

Genes expressed here (4):
- Dfd (Deformed): (embryonic stage 5, RNA in situ) PMID:2450726; (embryonic stage 5, RNA in situ) PMID:1979526; 7 more
- salm (spalt major): (embryonic stage 11, immunohistochemistry) PMID:7905822
- kn (knot): (embryonic stage 7, in situ reporter) PMID:10477305; (embryonic stage 7, RNA in situ) PMID:10477305; 6 more
- eve (even skipped): (embryonic stage 10, northern) PMID:2877745; (gastrula stage, immunohistochemistry) PMID:2877745; 50 more

Structure: parasegment 1
Embryonic metameric unit comprising the posterior compartment of the mandibular segment and the anterior compartment of the maxillary segment.
Identifier: FBbt:00000139
Parent terms: is a parasegment
